double-strand break repair via synthesis-dependent strand annealing
Mus musculus, Gene Ontology annotations

SDSA is a major mechanism of double-strand break repair in mitosis which allows for the error-free repair of a double-strand break without the exchange of adjacent sequences. The broken DNA searches for and base pairs with a homologous region in an intact chromosome. DNA synthesis initiates from the 3' end of the invading DNA strand, using the intact chromosome as the template. Newly synthesized DNA is then displaced from the template and anneal with its complement on the other side of the double-strand break.

Identifier: GO:0045003
Parent terms: is a double-strand break repair via homologous recombination
Child terms with annotated genes: DNA recombinase assembly (9)
Aspect: biological process
Evidence codes: IBA biological aspect of ancestor; IEA electronic annotation; ISO sequence orthology; ISS sequence or structural similarity

Genes annotated directly (4):
- Helq (helicase, POLQ-like): involved in, ISS; IBA; IEA; ISO
- Xrcc3 (X-ray repair complementing 3): involved in, IBA
- Fancm (Fanconi anemia, complementation group M): involved in, IBA
- Rad54l (RAD54 like (S. cerevisiae)): involved in, IBA

Further genes annotated to more specific terms (9):
Brca2, Dmc1, Mcmdc2, Rad51, Rad51c, Rad52, Spidr, Swsap1, Zswim7
